siRNA binding
Mus musculus, Gene Ontology annotations

Binding to a small interfering RNA, a 21-23 nucleotide RNA that is processed from double stranded RNA (dsRNA) by an RNAse enzyme.

Identifier: GO:0035197
Synonyms: small interfering RNA binding
Parent terms: is a regulatory RNA binding
Aspect: molecular function
Evidence codes: IBA biological aspect of ancestor; IDA direct assay; IEA electronic annotation; IMP mutant phenotype; ISO sequence orthology; ISS sequence or structural similarity

Genes annotated directly (11):
- Ago2 (argonaute RISC catalytic subunit 2): contributes to, ISO | enables, ISS; IEA; ISO
- Arb2a (ARB2 cotranscriptional regulator A): contributes to, IBA
- Dhx9 (DExH-box helicase 9): enables, ISO
- Dicer1 (dicer 1, ribonuclease type III): enables, ISO
- Fmr1 (fragile X messenger ribonucleoprotein 1): enables, ISS; ISO
- Mbd2 (methyl-CpG binding domain protein 2): enables, IDA PMID:15342650
- Mecp2 (methyl CpG binding protein 2): enables, IDA PMID:15342650
- Prkra (protein kinase, interferon inducible double stranded RNA dependent activator): enables, IBA
- Tarbp2 (TARBP2, RISC loading complex RNA binding subunit): enables, IEA; ISS; IBA; ISO
- Tlr7 (toll-like receptor 7): enables, IMP PMID:15723075
- Tlr9 (toll-like receptor 9): enables, ISS; IEA; ISO
